Organism: Bos taurus
Source: Gene Ontology annotations
Aspect: biological process
Evidence codes: IDA direct assay

Genes annotated directly (1):
- SCP2 (sterol carrier protein 2): involved in, IDA PMID:15449949

GO term: positive regulation of intracellular cholesterol transport
Any process that activates or increases the frequency, rate or extent of the directed movement of cholesterol within cells.
Identifier: GO:0032385
Synonyms: up regulation of intracellular cholesterol transport; up-regulation of intracellular cholesterol transport; upregulation of intracellular cholesterol transport
Parent terms: is a positive regulation of cholesterol transport; is a positive regulation of intracellular sterol transport; is a regulation of intracellular cholesterol transport
Regulates: positively regulates intracellular cholesterol transport
